# myosin head/neck binding

Organism: Mus musculus
Source: Gene Ontology annotations
Aspect: molecular function
Evidence codes: IEA electronic annotation; ISO sequence orthology

Binding to the head/neck region of a myosin heavy chain.

Genes annotated directly (2):
- Calml4 (calmodulin-like 4): enables, IEA; ISO
- Stx1a (syntaxin 1A (brain)): enables, ISO; IEA

Further genes annotated to more specific terms (1):
- Limch1 (LIM and calponin homology domains 1)

Identifier: GO:0032028
Parent terms: is a myosin heavy chain binding
Child terms with annotated genes: myosin II head/neck binding (1)
